Organism: Homo sapiens
Source: Human Phenotype Ontology gene annotations

Genes with this phenotype in their diseases (24):
- ADNP (activity dependent neuroprotector homeobox): ADNP-related multiple congenital anomalies - intellectual disability - autism spectrum disorder (OMIM:615873, 1/10)
- ADSL (adenylosuccinate lyase): adenylosuccinate lyase deficiency (OMIM:103050, occasional)
- ASXL1 (ASXL transcriptional regulator 1): Bohring-Opitz syndrome (ORPHA:97297, frequent)
- ATP10A (ATPase phospholipid transporting 10A (putative)): Angelman syndrome due to imprinting defect in 15q11-q13 (ORPHA:411515, frequent)
- DYRK1A (dual specificity tyrosine phosphorylation regulated kinase 1A): DYRK1A-related intellectual disability syndrome (OMIM:614104, 1/6)
- GRIK2 (glutamate ionotropic receptor kainate type subunit 2): neurodevelopmental disorder with impaired language and ataxia and with or without seizures (OMIM:619580, 3/12)
- HDAC8 (histone deacetylase 8): Cornelia de Lange syndrome 5 (OMIM:300882)
- HNRNPC (heterogeneous nuclear ribonucleoprotein C): intellectual developmental disorder, autosomal dominant 74 (OMIM:620688, 7/12)
- JKAMP (JNK1/MAPK8 associated membrane protein): neurodevelopmental disorder with seizures and impaired intellectual and language development (OMIM:621533, 1/1)
- OCA2 (OCA2 melanosomal transmembrane protein): Angelman syndrome due to maternal 15q11q13 deletion (ORPHA:98794, frequent)
- PRKAR1B (protein kinase cAMP-dependent type I regulatory subunit beta): Marbach-Schaaf neurodevelopmental syndrome (OMIM:619680, 1/6)
- RAB11B (RAB11B, member RAS oncogene family): neurodevelopmental disorder with ataxic gait, absent speech, and decreased cortical white matter (OMIM:617807, 1/5)
- RNU2-2 (RNA, U2 small nuclear 2): developmental and epileptic encephalopathy 119 (OMIM:621304, 2/2)
- SATB2 (SATB homeobox 2): SATB2-associated syndrome due to a pathogenic variant (ORPHA:576283, frequent); chromosome 2q32-q33 deletion syndrome (OMIM:612313, 1/1)
- SLC9A6 (solute carrier family 9 member A6): Christianson syndrome (OMIM:300243)
- SNRPN (small nuclear ribonucleoprotein polypeptide N): Prader-Willi syndrome due to translocation (ORPHA:177907, occasional); Angelman syndrome due to imprinting defect in 15q11-q13 (ORPHA:411515, frequent)
- TASP1 (taspase 1): Suleiman-El-Hattab syndrome (OMIM:618950, 3/4)
- TBC1D23 (TBC1 domain family member 23): pontocerebellar hypoplasia, type 11 (OMIM:617695, 7/7)
- TCF4 (transcription factor 4): Pitt-Hopkins syndrome (ORPHA:2896, occasional)
- UBE3A (ubiquitin protein ligase E3A): Angelman syndrome due to maternal 15q11q13 deletion (ORPHA:98794, frequent); Angelman syndrome (OMIM:105830, 27/27); Angelman syndrome due to a point mutation (ORPHA:411511, frequent); 1 more
- WDR26 (WD repeat domain 26): Skraban-Deardorff syndrome (OMIM:617616, 10/11)
- WSB2 (WD repeat and SOCS box containing 2): Luo-Agrawal neurodevelopmental syndrome (OMIM:621552, 1/1)
- ZEB2 (zinc finger E-box binding homeobox 2): Mowat-Wilson syndrome (OMIM:235730); Mowat-Wilson syndrome due to monosomy 2q22 (ORPHA:261537, very frequent); Mowat-Wilson syndrome due to a ZEB2 point mutation (ORPHA:261552, very frequent)
- ZSWIM6 (zinc finger SWIM-type containing 6): neurodevelopmental disorder with movement abnormalities, abnormal gait, and autistic features (OMIM:617865, 7/7)

Further genes annotated to more specific terms (3):
HNRNPH2, KANSL1, SIN3A

Phenotype: Happy demeanor
A conspicuously happy disposition, characterized by frequent smiling and laughing, which may be contextually inappropriate or unrelated to the situation.
Identifier: HP:0040082
Synonyms: Happy demeanour
Parent terms: is a Abnormal demeanor
Child terms with annotated genes: Conspicuously happy disposition (5)
